PeBoW complex
Canis lupus familiaris, Gene Ontology annotations

A protein complex that is involved in coordinating ribosome biogenesis with cell cycle progression. In human, it is composed of Pes1, Bop1, and WDR12; in Saccharomyces the proteins are known as Nop7p, Erb1 and Ytm1 respectively.

Identifier: GO:0070545
Parent terms: is a nuclear protein-containing complex; part of nucleolus; part of 90S preribosome
Aspect: cellular component
Evidence codes: IBA biological aspect of ancestor; IEA electronic annotation

Genes annotated directly (3):
- BOP1 (BOP1 ribosomal biogenesis factor): part of, IBA; IEA
- PES1 (pescadillo ribosomal biogenesis factor 1): part of, IEA
- WDR12 (WD repeat domain 12): part of, IBA; IEA
